aconitate decarboxylase activity
Danio rerio, Gene Ontology annotations

Catalysis of the reaction: cis-aconitate + H+ = CO2 + itaconate.

Identifier: GO:0047613
Parent terms: is a carboxy-lyase activity
Aspect: molecular function
Evidence codes: IBA biological aspect of ancestor; IEA electronic annotation

Genes annotated directly (1):
- acod1 (aconitate decarboxylase 1): enables, IEA; IBA
